Paraganglioma and gastric stromal sarcoma
Homo sapiens, Enrichr library Rare Diseases GeneRIF ARCHS4 Predictions

Set type: genes associated with a disease
Resource: https://www.ncbi.nlm.nih.gov/gene/about-generif

Genes (200):
UQCRFS1 MRPL15 PRDX3 COQ9 PPP1R3C HSDL2 SLN YIF1A PSMB1 ANXA7 CS PSMA5 PGAM2 MTHFD1 MYOT HAX1 SYPL2 TXLNB CYCS TRIM54 TECR GSTO1 FITM1 ADSS1 AGL
RPL3L DCUN1D5 VDAC2 AMPD1 ASB10 PRDX6 LRRC14B CNBP HJV CYC1 ATP5PB DLD ANKRD2 MYOM3 ACAT1 CMBL CCT3 SYNPO2L MB AIFM1 TCAP DHRS7C PEBP4 PPIA DLAT
MYH2 PACSIN3 NNT PKP2 ALDOA ECH1 KLHL38 HSPB8 PYGM HIBADH CHCHD2 STYXL2 GHITM MRPL24 MYOM2 LRRC39 DCAF6 SFXN4 UBE2L3 EIF3I PDHA1 ANKRD23 LDHD TRDN SGCA
OGDH CDC45 NME1 MFN2 MRPL14 SRL MDH1 ADPRHL1 PARK7 MRPS15 GOT1 RBM24 UQCRC2 ECI2 HSPB7 PHKA1 PPDPFL MYOM1 ACY1 PSMA2 AK2 ETFA SLC41A1 NME2 ASB2
MRPS24 FHL3 CKMT2 TNNC1 ATP5F1B CKM PPP1R3A UQCRC1 NDUFA8 SLC25A5 MYOZ1 SLC25A4 NDUFB9 STBD1 PPIC ACO2 PSMD11 PPA1 IMMT CMYA5 HHATL HRC TMEM38A SH3BGR IDH3A
PGM1 LDB3 NMRK2 ADRM1 PSMC2 CASQ1 PERM1 MYOZ2 NDUFV1 PDCD6 MYLK2 UQCRH NPY6RP ATP5F1C MYL3 TMEM14C UNC45B POPDC3 SMCO1 TMEM14B MRPL37 FYCO1 CBR1 FH COQ8A
CLIC5 KLHL31 PSMB3 CCT7 PHYH APOBEC2 CCT5 MYPN CSRP3 AC013461.1 TK1 ENO3 TMOD4 VDAC1 TIMM23 COX6A2 MYBPC2 SMYD1 MRPL36 GPD1L GOT2 SPR HADHB SMTNL2 TTN
MDH2 HSPB6 SUCLG2 PHB1 FBXO40 C10orf71 PLPP7 ECHS1 PSMA1 ATP5MC1 SGCG DDOST TNNT1 MYH7 ATP2A2 ACTA1 BUD23 PSMA7 EIF6 PRDX1 LMOD2 AIMP2 PTPRU ATP2A1 JPH2
